Charcot-Marie-Tooth disease type 6
Homo sapiens, Alliance of Genome Resources disease annotations

A Charcot-Marie-Tooth disease that is characterized by early-onset optic atrophy resulting in progressive visual loss and peripheral axonal sensorimotor neuropathy with highly variable age at onset and severity.

Identifier: DOID:0080068
Synonyms: Charcot-Marie-Tooth disease 6; CMT6; hereditary motor and sensory neuropathy type 6; hereditary motor and sensory neuropathy, type VI; hereditary motor and sensory neuropathy VI; HEREDITARY MOTOR AND SENSORY NEUROPATHY WITH OPTIC ATROPHY
Parent terms: is a Charcot-Marie-Tooth disease
Evidence codes: IAGP association of genotype and phenotype; IEA electronic annotation

Associated genes (3):
- SLC25A46 (solute carrier family 25 member 46): implicated, IAGP | implicated via orthology, IEA based on Slc25A46a (Dme), Slc25A46b (Dme), Slc25a46 (Mmu)
- PDXK (pyridoxal kinase): implicated, IAGP
- MFN2 (mitofusin 2): implicated, IAGP PMID:16437557
